Organism: Danio rerio
Source: Gene Ontology annotations
Aspect: biological process
Evidence codes: IBA biological aspect of ancestor; IDA direct assay; IEA electronic annotation; IMP mutant phenotype; ISS sequence or structural similarity

Genes annotated directly (4):
- fxr1 (FMR1 autosomal homolog 1): involved in, ISS
- ybx1 (Y box binding protein 1): acts upstream of or within, IMP PMID:30135188 | involved in, IMP PMID:30135188
- zar1 (zygote arrest 1): acts upstream of or within, IDA PMID:27913641 | involved in, IBA; IEA
- helz (helicase with zinc finger): involved in, ISS

Genes annotated directly: involved in, IBA (7):
- cnot10 (CCR4-NOT transcription complex, subunit 10)
- ddx6 (DEAD-box helicase 6)
- ddx61 (DEAD (Asp-Glu-Ala-Asp) box helicase 61)
- nanos1 (nanos homolog 1)
- nanos3 (nanos homolog 3)
- patl1 (PAT1 homolog 1, processing body mRNA decay factor)
- patl2 (PAT1 homolog 2)

Genes annotated directly: involved in, IEA (11):
- cnot1 (CCR4-NOT transcription complex, subunit 1)
- cyfip1 (cytoplasmic FMR1 interacting protein 1)
- ireb2 (iron responsive element binding protein 2)
- samd4a (sterile alpha motif domain containing 4A)
- samd4b (sterile alpha motif domain containing 4B)
- sb:cb81 (sb:cb81)
- trim71 (tripartite motif containing 71, E3 ubiquitin protein ligase)
- zfp36l1a (ZFP36 like 1 zinc finger CCCH-type a)
- zfp36l2 (ZFP36 like 2 zinc finger CCCH-type)
- zgc:114130 (zgc:114130)
- zgc:162730 (zgc:162730)

Further genes annotated to more specific terms (19):
- ajuba (ajuba LIM protein)
- eif4ebp3l
- gigyf2 (GRB10 interacting GYF protein 2)
- ago3b (argonaute RISC catalytic component 3b)
- dap (death associated protein)
- cpeb3 (cytoplasmic polyadenylation element binding protein 3)
- cpeb1b (cytoplasmic polyadenylation element binding protein 1b)
- shfl (shiftless antiviral inhibitor of ribosomal frameshifting)
- rbm24a (RNA binding motif protein 24a)
- zgc:103482 (zgc:103482)
- ago2 (argonaute RISC catalytic component 2)
- cpeb2 (cytoplasmic polyadenylation element binding protein 2)
- wtip (WT1 interacting protein)
- cpeb4b (cytoplasmic polyadenylation element binding protein 4b)
- ago3a (argonaute RISC catalytic component 3a)
- dapl1b.1 (death associated protein like 1b, tendem duplicate 1)
- rack1 (receptor for activated C kinase 1)
- cpeb4a (cytoplasmic polyadenylation element binding protein 4a)
- gigyf1a (GRB10 interacting GYF protein 1a)

GO term: negative regulation of translation
Any process that stops, prevents, or reduces the frequency, rate or extent of the chemical reactions and pathways resulting in the formation of proteins by the translation of mRNA or circRNA.
Identifier: GO:0017148
Synonyms: down regulation of protein biosynthetic process; down-regulation of protein biosynthetic process; downregulation of protein biosynthetic process; negative regulation of protein anabolism; negative regulation of protein biosynthesis; negative regulation of protein biosynthetic process
Parent terms: is a regulation of translation; is a negative regulation of gene expression; is a negative regulation of protein metabolic process
Regulates: negatively regulates translation
Child terms with annotated genes: miRNA-mediated gene silencing by inhibition of translation (5); negative regulation of translational elongation (2); negative regulation of translational initiation (5); negative regulation of cytoplasmic translation (9)
